Gene list: PMC3348545-NIHMS263168-supplement-3.pdf-380-ZNF433 ZNF433
Species: Homo sapiens
Database: Enrichr library Rummagene transcription factors
Study: PMC3348545
Set type: gene sets mined from supplementary tables of open-access papers
Resource: https://rummagene.com/

Genes (53):
- BEST2 (bestrophin 2)
- BRME1 (break repair meiotic recombinase recruitment factor 1)
- CACNA1A (calcium voltage-gated channel subunit alpha1 A)
- CALR (calreticulin)
- CC2D1A (coiled-coil and C2 domain containing 1A)
- DAND5 (DAN domain BMP antagonist family member 5)
- DHPS (deoxyhypusine synthase)
- DNASE2 (deoxyribonuclease 2, lysosomal)
- FARSA (phenylalanyl-tRNA synthetase subunit alpha)
- FBXW9 (F-box and WD repeat domain containing 9)
- GADD45GIP1 (GADD45G interacting protein 1)
- GCDH (glutaryl-CoA dehydrogenase)
- GET3 (guided entry of tail-anchored proteins factor 3, ATPase)
- HOOK2 (hook microtubule tethering protein 2)
- IER2 (immediate early response 2)
- JUNB (JunB proto-oncogene, AP-1 transcription factor subunit)
- KLF1 (KLF transcription factor 1)
- LYL1 (LYL1 basic helix-loop-helix family member)
- MAN2B1 (mannosidase alpha class 2B member 1)
- MAST1 (microtubule associated serine/threonine kinase 1)
- NACC1 (nucleus accumbens associated 1)
- NANOS3 (nanos C2HC-type zinc finger 3)
- NFIX (nuclear factor I X)
- PODNL1 (podocan like 1)
- PRDX2 (peroxiredoxin 2)
- RAD23A (RAD23 nucleotide excision repair protein A)
- RNASEH2A (ribonuclease H2 subunit A)
- RTBDN (retbindin)
- SYCE2 (synaptonemal complex central element protein 2)
- TNPO2 (transportin 2)
- TRIR (telomerase RNA component interacting RNase)
- TRMT1 (tRNA methyltransferase 1)
- WDR83 (WD repeat domain 83)
- WDR83OS (WD repeat domain 83 opposite strand)
- YJU2B (YJU2 splicing factor homolog B)
- ZNF117 (zinc finger protein 117)
- ZNF124 (zinc finger protein 124)
- ZNF136 (zinc finger protein 136)
- ZNF333 (zinc finger protein 333)
- ZNF490 (zinc finger protein 490)
- ZNF595 (zinc finger protein 595)
- ZNF670 (zinc finger protein 670)
- ZNF708 (zinc finger protein 708)
- ZNF709 (zinc finger protein 709)
- ZNF716 (zinc finger protein 716)
- ZNF718 (zinc finger protein 718)
- ZNF726 (zinc finger protein 726)
- ZNF728 (zinc finger protein 728)
- ZNF732 (zinc finger protein 732)
- ZNF791 (zinc finger protein 791)
- ZNF878 (zinc finger protein 878)
- ZNF90 (zinc finger protein 90)
- ZSWIM4 (zinc finger SWIM-type containing 4)
